# Tubulobulbar complex

Organism: Homo sapiens
Source: Enrichr library Jensen COMPARTMENTS
Set type: proteins located in a subcellular compartment
Resource: http://compartments.jensenlab.org/

Genes (164):
SP9, TBCB, TBC1D17, PDE6B, RAB22A, RAB11A, EDNRB, ZIC3, TBC1D10B, SCX, VPS29, TBCA, IST1, TBCE, PHF20, CTTN, HRG, RAB27A, CHIT1, SLC2A4, MARVELD2, MADD, TAAR1, EVI5, TBC1D14,
ACTR2, USP6NL, NHERF2, RAB3GAP2, ACTG2, NECTIN2, TBC1D4, GABARAPL1, CD79A, FEZ2, ACAP1, CIMAP3, TBC1D7, LMO7, GGA3, DNM3, CD4, RAB2A, GABARAPL2, NECTIN3, USP6, RAB9A, TBC1D25, TRIP13, NECTIN1,
PICALM, RAB3A, PITPNM1, RIC1, TBC1D10C, RABGAP1, AMIGO2, TMEM59, MUC5B, ETNK1, TFCP2, DICER1, HPS4, ESR2, P4HA2, TBCD, PES1, TYR, NPC1L1, OXR1, TRAPPC8, CDC16, RAB36, CLDN11, RAB18,
CD8A, BTNL2, CLTC, EPS8, SGSM1, EVL, UCHL3, RUSC1, ARPC1B, TBC1D26, TBC1D24, JAM3, TBC1D20, ARL2, RAB27B, U6, MTMR2, ULK1, TBC1D5, FUT2, COMMD6, TAF8, RAB23, RHEB, MLPH,
IL2, RUNDC3A, RAB4A, RD3, ARF6, TBC1D13, H3BQ06, CEP290, ARHGAP17, ACTR3, CHKB, RAB7A, SFTPA2, PKM, MAPRE2, RAB3GAP1, DAND5, PLCB2, TBCK, OPN1LW, AKTIP, CNTLN, RAB1B, RAB40AL, TBC1D15,
CHM, ITM2B, CDK20, NPY1R, TBC1D10A, SERPINB3, RAB34, RAB10, TBC1D21, PSTPIP1, DPEP1, EXOC6, RAB35, TBCC, EVI5L, IFNG, EEA1, AGFG1, TBC1D2, RAB8A, TBC1D9B, AFDN, TBC1D1, ERBIN, CCL1,
SERPINA7, RPGR, SGSM2, RAB5A, NCDN, NHERF1, SYTL1, CDKN2A, TST, IL5, JAM2, SBF1, RAB13, RAB6A
